Organism: Mus musculus
Source: Mouse Genome Informatics, Mammalian Phenotype annotations of single-gene genotypes

Genes whose perturbation gives this phenotype (93):
- Ace (angiotensin I converting enzyme): Ace<tm8.1Keb>/Ace<tm8.1Keb> PMID:18158355; Ace<tm1Keb>/Ace<tm1Keb> PMID:18158355
- Adam8 (a disintegrin and metallopeptidase domain 8): Adam8<tm1.1Rood>/Adam8<tm1.1Rood> PMID:20683884
- Adora1 (adenosine A1 receptor): Adora1<tm1Jgsc>/Adora1<tm1Jgsc> PMID:15343381
- Adora3 (adenosine A3 receptor): Adora3<tm1Jbsn>/Adora3<tm1Jbsn> PMID:10699369; Adora3<tm1Jbsn>/Adora3<tm1Jbsn> PMID:12817015
- Agtr1a (angiotensin II receptor, type 1a): Agtr1a<tm1Unc>/Agtr1a<tm1Unc> PMID:18497303
- Agtr2 (angiotensin II receptor, type 2): Agtr2<tm1Tin>/Y PMID:18497303; Agtr2<tm1Tin>/Y PMID:15793237; Agtr2<tm1Tin>/Agtr2<tm1Tin> PMID:18497303
- Apex1 (apurinic/apyrimidinic endonuclease 1): Apex1<tm1Cur>/Apex1<+> PMID:15472121
- Cacna1a (calcium channel, voltage-dependent, P/Q type, alpha 1A subunit): Cacna1a<tg-rol>/Cacna1a<tg-rol> PMID:8229069
- Camkk2 (calcium/calmodulin-dependent protein kinase kinase 2, beta): Camkk2<tm1.1Arm>/Camkk2<tm1.1Arm> PMID:18460329
- Cd209a (CD209a antigen): Cd209a<tm1.1Cfg>/Cd209a<tm1.1Cfg> PMID:23254286
- Cdkn1b (cyclin dependent kinase inhibitor 1B): Cdkn1b<tm1Ako>/Cdkn1b<tm1Ako> PMID:16014817
- Chm (CHM Rab escort protein): Chm<tm1.2Seab>/Chm<+> PMID:16410831; Chm<tm1.3Seab>/Chm<+> PMID:16410831
- Col3a1 (collagen, type III, alpha 1): Col3a1<m1Lsmi>/Col3a1<+> PMID:21071432
- Cpa3 (carboxypeptidase A3, mast cell): Cpa3<tm2Hrr>/Cpa3<tm2Hrr> PMID:17923505; Cpa3<tm1Hrr>/Cpa3<tm1Hrr> PMID:17923505
- Csnk1g2 (casein kinase 1, gamma 2): Csnk1g2<em1Xidw>/Csnk1g2<em1Xidw> PMID:33206046
- Ctsa (cathepsin A): Ctsa<tm1.1Avps>/Ctsa<tm1.1Avps> PMID:18391110
- Cyp11b2 (cytochrome P450, family 11, subfamily b, polypeptide 2): Cyp11b2<tm2Hsk>/Cyp11b2<tm2Hsk> PMID:18039983
- Dio1 (deiodinase, iodothyronine, type I): Dio1<tm1Vag>/Dio1<tm1Vag> PMID:16223863
- Drd1 (dopamine receptor D1): Drd1<tm1Stl>/Drd1<tm1Stl> PMID:8001143
- Epha1 (Eph receptor A1): Epha1<tm1Sld>/Epha1<tm1Sld> PMID:18802966
- Ern1 (endoplasmic reticulum to nucleus signalling 1): Ern1<tm1Dron>/Ern1<+> PMID:18286202
- Esr1 (estrogen receptor 1 (alpha)): Esr1<tm1Ksk>/Esr1<tm1Ksk> PMID:12603601; Esr1<tm1Ksk>/Esr1<tm1Ksk> PMID:17495854; Esr1<tm1Geog>/Esr1<tm1Geog> PMID:18339713; 5 more
- Esr2 (estrogen receptor 2 (beta)): Esr2<tm1Unc>/Esr2<tm1Unc> PMID:11380688; Esr2<tm1Mma>/Esr2<tm1Mma> PMID:10976058; Esr2<tm1Unc>/Esr2<tm1Unc> PMID:10927637
- Fabp7 (fatty acid binding protein 7, brain): Fabp7<tm1Owad>/Fabp7<tm1Owad> PMID:16882015
- Foxq1 (forkhead box Q1): Foxq1<tm1Wen>/Foxq1<tm1Wen> PMID:18544931
- Ghsr (growth hormone secretagogue receptor): Ghsr<tm1Rgs>/Ghsr<tm1Rgs> PMID:15070777; Ghsr<tm1Lowl>/Ghsr<tm1Lowl> PMID:16322794
- Gnai2 (G protein subunit alpha i2): Gnai2<tm1Lbi>/Gnai2<tm1Lbi> PMID:8613481
- Gnas (GNAS complex locus): Gnas<tm2.1Lsw>/Gnas<+> PMID:15811946
- Gper1 (G protein-coupled estrogen receptor 1): Gper1<tm1Cwan>/Gper1<tm1Cwan> PMID:18063692; Gper1<tm1.1Lmlf>/Gper1<tm1.1Lmlf> PMID:18845638
- Gpr37l1 (G protein-coupled receptor 37-like 1): Gpr37l1<tm1d(EUCOMM)Wtsi>/Gpr37l1<tm1d(EUCOMM)Wtsi> PMID:29625592
- Grpr (gastrin releasing peptide receptor): Grpr<tm1Wada>/Y PMID:9345264
- H2-Ab1 (histocompatibility 2, class II antigen A, beta 1): H2-Ab1<bm12>/H2-Ab1<bm12> PMID:2358682
- H2-T23 (histocompatibility 2, T region locus 23): H2-T23<tm1Cant>/H2-T23<tm1Cant> PMID:15098030
- H6pd (hexose-6-phosphate dehydrogenase (glucose 1-dehydrogenase)): H6pd<tm1Pmst>/H6pd<tm1Pmst> PMID:18779947
- Hrh1 (histamine receptor H1): Hrh1<tm1Wtn>/Hrh1<tm1Wtn> PMID:15331534
- Hspa1b (heat shock protein family A (Hsp70) member 1B): Hspa1b<tm1Clib>/Hspa1b<tm1Clib> PMID:12049720; Hspa1b<tm1Clib>/Hspa1b<tm1Clib> PMID:17671199
- Htr2c (5-hydroxytryptamine (serotonin) receptor 2C): Htr2c<tm1Jul>/Y PMID:9771748
- Il1r1 (interleukin 1 receptor, type I): Il1r1<tm1Imx>/Il1r1<tm1Imx> PMID:11122355
- Il20rb (interleukin 20 receptor beta): Il20rb<tm1Dnax>/Il20rb<tm1Dnax> PMID:17074928
- Il23r (interleukin 23 receptor): Il23r<tm1Dnax>/Il23r<tm1Dnax> PMID:17074928
- Itgb6 (integrin beta 6): Itgb6<tm1Des>/Itgb6<tm1Des> PMID:14507636
- Kat6a (K(lysine) acetyltransferase 6A): Kat6a<tm1Avo>/Kat6a<+> PMID:22921202
- Kiss1r (KISS1 receptor): Kiss1r<Gt1Stei>/Kiss1r<Gt1Stei> PMID:17699664
- Kit (Kit proto-oncogene receptor tyrosine kinase): Kit<W>/Kit<W-v> PMID:12817015; Kit<W>/Kit<W-v> PMID:17923505; Kit<tm3.1Bsm>/Kit<tm3.1Bsm> PMID:19100679
- Leap2 (liver-expressed antimicrobial peptide 2): Leap2<em1Jmz>/Leap2<em1Jmz> PMID:34428557
- Lepr (leptin receptor): Lepr<db>/Lepr<db> PMID:19582570; Lepr<tm3.1Yli>/Lepr<tm3.1Yli> PMID:20086094; Lepr<m5Btlr>/Lepr<m5Btlr> PMID:19582570
- Lrp2 (low density lipoprotein receptor-related protein 2): Lrp2<tm1Her>/Lrp2<tm1Her> PMID:16143106
- Lrrk2 (leucine-rich repeat kinase 2): Lrrk2<tm1.1Shn>/Lrrk2<tm1.1Shn> PMID:19667187
- Mirc32: Mirc32<tm1Gcon>/Mirc32<tm1Gcon> PMID:19816508
- Mmp9 (matrix metallopeptidase 9): Mmp9<tm1Tvu>/Mmp9<tm1Tvu> PMID:19074147
- Ncoa1 (nuclear receptor coactivator 1): Ncoa1<tm1Bwo>/Ncoa1<tm1Bwo> PMID:12576486
- Ncor1 (nuclear receptor co-repressor 1): Ncor1<tm1.1Anh>/Ncor1<tm1.1Anh> PMID:21239618
- Nmur1 (neuromedin U receptor 1): Nmur1<tm1Lex>/Nmur1<tm1Lex> PMID:16474416
- Nmur2 (neuromedin U receptor 2): Nmur2<tm1Dgen>/Nmur2<tm1Dgen> PMID:19324999; Nmur2<tm1.1Eege>/Nmur2<tm1.1Eege> PMID:19584200
- Nos3 (nitric oxide synthase 3, endothelial cell): Nos3<tm1Plh>/Nos3<tm1Plh> PMID:9201025
- Nox4 (NADPH oxidase 4): Nox4<tm1Syb>/Nox4<tm1Syb> PMID:33086058
- Nr1i3 (nuclear receptor subfamily 1, group I, member 3): Nr1i3<tm1Ddm>/Nr1i3<tm1Ddm> PMID:12644704
- Nt5e (5' nucleotidase, ecto): Nt5e<tm1Jgsc>/Nt5e<tm1Jgsc> PMID:15343381; Nt5e<tm1Lft>/Nt5e<tm1Lft> PMID:17353435
- P2ry2 (purinergic receptor P2Y, G-protein coupled 2): P2ry2<tm1Bhk>/P2ry2<tm1Bhk> PMID:10473605; P2ry2<tm1Bhk>/P2ry2<tm1Bhk> PMID:16365320
- Pacs2 (phosphofurin acidic cluster sorting protein 2): Pacs2<Gt(OST426086)Lex>/Pacs2<Gt(OST426086)Lex> PMID:18296443
- Pah (phenylalanine hydroxylase): Pah<enu2>/Pah<enu2> PMID:8375656; Pah<enu3>/Pah<enu3> PMID:8375656
- Parp1 (poly (ADP-ribose) polymerase family, member 1): Parp1<tm1Zqw>/Parp1<tm1Zqw> PMID:15699164
- Pbx1 (pre B cell leukemia homeobox 1): Pbx1<tm1.1Febe>/Pbx1<+> PMID:17082260
- Pdc (phosducin): Pdc<tm1Luhe>/Pdc<tm1Luhe> PMID:19959875
- Pdyn (prodynorphin): Pdyn<tm1(cre)Czer>/Pdyn<tm1(cre)Czer> PMID:17456788
- Pgr (progesterone receptor): Pgr<tm1Bwo>/Pgr<tm1Bwo> PMID:11518735
- Pla2g4a (phospholipase A2, group IVA (cytosolic, calcium-dependent)): Pla2g4a<tm1Jvb>/Pla2g4a<tm1Jvb> PMID:11249852
- Pld2 (phospholipase D2): Pld2<tm1.1Gdp>/Pld2<tm1.1Gdp> PMID:21147981
- Pomc (pro-opiomelanocortin-alpha): Pomc<tm1Low>/Pomc<tm1Low> PMID:12697680
- Prcp (prolylcarboxypeptidase (angiotensinase C)): Prcp<Gt(KST302)Byg>/Prcp<Gt(KST302)Byg> PMID:19620781
- Prlh (prolactin releasing hormone): Prlh<tm2Smln>/Prlh<tm2Smln> PMID:25176149
- Pros1 (protein S (alpha)): Pros1<tm1.1Ansc>/Pros1<+> PMID:19567881
- Ptger3 (prostaglandin E receptor 3 (subtype EP3)): Ptger3<tm1Sna>/Ptger3<tm1Sna> PMID:19940926
- Ptgs1 (prostaglandin-endoperoxide synthase 1): Ptgs1<tm1Unc>/Ptgs1<tm1Unc> PMID:12183660
- Ptgs2 (prostaglandin-endoperoxide synthase 2): Ptgs2<tm1Unc>/Ptgs2<tm1Unc> PMID:12183660
- Pyy (peptide YY): Pyy<tm1.1Batt>/Pyy<tm1.1Batt> PMID:16950139
- Qrfpr (pyroglutamylated RFamide peptide receptor): Qrfpr<em1Smln>/Qrfpr<em1Smln> PMID:36251705
- Qrfprl (pyroglutamylated RFamide peptide receptor like): Qrfprl<tm1.1Smln>/Qrfprl<tm1.1Smln> PMID:36251705
- Ramp2 (receptor (calcitonin) activity modifying protein 2): Ramp2<tm1.1Tash>/Ramp2<+> PMID:18097473
- Rb1 (RB transcriptional corepressor 1): Rb1<tm1Fad>/Rb1<tm1Fad> PMID:19506017; Rb1<tm2.1Jyjw>/Rb1<tm2.1Jyjw> PMID:19506017
- Reg2 (regenerating islet-derived 2): Reg2<tm1Lchr>/Reg2<tm1Lchr> PMID:18678917
- S100a10 (S100 calcium binding protein A10 (calpactin)): S100a10<tm1Pggd>/S100a10<tm1Pggd> PMID:16400147
- Sct (secretin): Sct<tm1.1Bkcc>/Sct<tm1.1Bkcc> PMID:20739612
- Sctr (secretin receptor): Sctr<tm1Bkcc>/Sctr<tm1Bkcc> PMID:20739612
- Sh3yl1 (Sh3 domain YSC-like 1): Sh3yl1<tm1Syb>/Sh3yl1<tm1Syb> PMID:33086058
- Smyd3 (SET and MYND domain containing 3): Smyd3<em1Yzzh>/Smyd3<em1Yzzh> PMID:32779886
- Tcf7l2 (transcription factor 7 like 2, T cell specific, HMG box): Tcf7l2<tm1a(EUCOMM)Wtsi>/Tcf7l2<+> PMID:23028378
- Thra (thyroid hormone receptor alpha): Thra<tm2Jas>/Thra<tm2Jas> PMID:17327419
- Thrb (thyroid hormone receptor beta): Thrb<tm1Df>/Thrb<tm1Df> PMID:25774556; Thrb<tm1Olc>/Thrb<tm1Olc> PMID:12576486; Thrb<tm3.1Df>/Thrb<tm3.1Df> PMID:25774556
- Tnfrsf19 (tumor necrosis factor receptor superfamily, member 19): Tnfrsf19<tm1Shmi>/Tnfrsf19<tm1Shmi> PMID:15694322
- Tnfrsf1a (tumor necrosis factor receptor superfamily, member 1a): Tnfrsf1a<tm1Mak>/Tnfrsf1a<tm1Mak> PMID:23676465; Tnfrsf1a<tm1Imx>/Tnfrsf1a<tm1Imx> PMID:23676465; Tnfrsf1a<tm1Blt>/Tnfrsf1a<tm1Blt> PMID:23676465; 3 more
- Ttn (titin): Ttn<tm1Brge>/Ttn<+> PMID:19406126
- Xirp2 (xin actin-binding repeat containing 2): Xirp2<tm1Itl>/Xirp2<tm1Itl> PMID:20093629

Further genes annotated to more specific terms (7):
Rarg, Tgif1, Igf1, Vdr, Hdac2, Kcp, Lasp1

Phenotype: abnormal response/metabolism to endogenous compounds
altered ability or inability to metabolize or respond to substances normally present in the body
Identifier: MP:0003638
Synonyms: abnormal metabolism of endogenous compounds
Parent terms: is a abnormal metabolism
Child terms with annotated genes: insensitivity to growth hormone (2); insensitivity to parathyroid hormone (1); abnormal response to vitamins (5)
